Disease: Wernicke encephalopathy
Species: Drosophila melanogaster
Database: Alliance of Genome Resources disease annotations
Description: A brain disease that is characterized by the presence of neurological symptoms of ophthalmoplegia, ataxia, and confusion caused by biochemical lesions of the central nervous system after exhaustion of B-vitamin reserves, in particular thiamine (vitamin B1).
Identifier: DOID:2384
Synonyms: Cerebral Beriberi; Encephalopathy, Wernickes; Gayet Wernicke Encephalopathy; Wernicke's Disease; Wernicke's Encephalopathy; Wernicke's Superior Hemorrhagic Polioencephalitis
Parent terms: is a thiamine deficiency disease; is a Alcohol-Related Disorders; is a Metabolic Brain Diseases
Evidence codes: IEA electronic annotation

Associated genes (1):
- kay (kayak): marker via orthology, IEA based on Fos (Rno)
